Organism: Homo sapiens
Source: Enrichr library PFOCR Pathways 2023
Set type: genes read from a pathway figure of a published paper
Resource: https://pfocr.wikipathways.org/

Genes (9):
- CCL22 (C-C motif chemokine ligand 22)
- CCR4 (C-C motif chemokine receptor 4)
- CD86 (CD86 molecule)
- CDK2 (cyclin dependent kinase 2)
- CTLA4 (cytotoxic T-lymphocyte associated protein 4)
- FOXP3 (forkhead box P3)
- SMAD3 (SMAD family member 3)
- SMAD4 (SMAD family member 4)
- TGFBR2 (transforming growth factor beta receptor 2)

Set: PMC6591147 F3
Study: PMC6591147
